Relations of Homo sapiens RGS10 in curated interaction databases, through Pathway Commons

RGS10 interacts with ACP6 (BioGRID) [PMID 17353931]; ADRB2 (BioGRID) [PMID 24561123]; APP (BioGRID) [PMID 21832049]; ARF6 (IntAct) [PMID 17353931]; BBS1 (BioGRID) [PMID 33961781]; CALM1 (HPRD) [PMID 10747990]; CALM2 (HPRD) [PMID 10747990]; CALM3 (HPRD) [PMID 10747990]; DNAJB6 (BioGRID) [PMID 33961781]; EIF6 (IntAct/BioGRID) [PMID 17353931]; GNAI1 (BioGRID/HPRD) [PMID 9207071]; GNAI3 (BioGRID/HPRD) [PMID 8774883, 11443111]; GNAO1 (HPRD) [PMID 15215290]; GNAZ (BioGRID/HPRD) [PMID 8774883]; GNRHR (HPRD) [PMID 12062898]; IL1R2 (BioGRID) [PMID 33961781]; PLEKHF2 (IntAct/BioGRID) [PMID 32296183]; PRKACA (HPRD) [PMID 11443111]; SAP18 (IntAct/BioGRID) [PMID 17353931]; TRIM67 (BioGRID) [PMID 36215168].